GO term: regulation of chromosome organization
Species: Xenopus laevis
Database: Gene Ontology annotations
Description: Any process that modulates the frequency, rate or extent of a process involved in the formation, arrangement of constituent parts, or disassembly of a chromosome.
Identifier: GO:0033044
Synonyms: regulation of chromosome organisation
Parent terms: is a regulation of organelle organization
Regulates: regulates chromosome organization
Child terms with annotated genes: regulation of sister chromatid cohesion (2); regulation of telomere maintenance (7); regulation of sister chromatid segregation (25); regulation of chromosome condensation (2); negative regulation of chromosome organization (16); positive regulation of chromosome organization (7)
Aspect: biological process
Evidence codes: IEA electronic annotation

Genes annotated directly: acts upstream of or within, IEA (6):
actl6a.S, actr5.S, ino80.L, nfrkb.L, wapl.L, wapl.S

Further genes annotated to more specific terms (34):
anapc15.L, anapc4.L, atm.L, aurkb.L, aurkb.S, bub1.L, bub1b.L, cenpe.L, ctps1.L, ctps1.S, cul3.L, cul3.S, dusp1.L, dusp1.S, ercc1.L, ercc4.L, fbxo5.L, fbxo5.S, kntc1.L, mad1l1.L, mcrs1.L, mcrs1.S, ndc80.S, nsmce2.L, plk1.S,
slx1a.L, slx4.L, smc5.S, spdl1.L, spdl1.S, tpr.S, znf207.S, zw10.L, zwilch.S
